Organism: Drosophila melanogaster
Source: Alliance of Genome Resources disease annotations
Evidence codes: IEA electronic annotation

Associated genes (46):
- 5-HT1A (5-hydroxytryptamine (serotonin) receptor 1A): implicated via orthology, IEA based on HTR1A (Hsa), Htr1a (Mmu) | marker via orthology, IEA based on Htr1a (Rno)
- 5-HT1B (5-hydroxytryptamine (serotonin) receptor 1B): implicated via orthology, IEA based on HTR1A (Hsa), Htr1a (Mmu) | marker via orthology, IEA based on Htr1a (Rno)
- 5-HT2B (5-hydroxytryptamine (serotonin) receptor 2B): implicated via orthology, IEA based on Htr2c (Rno)
- 5-HT7 (5-hydroxytryptamine (serotonin) receptor 7): implicated via orthology, IEA based on Htr7 (Rno)
- Arc2 (Activity-regulated cytoskeleton associated protein 2): implicated via orthology, IEA based on Arc (Rno)
- CG14015 (uncharacterized protein): implicated via orthology, IEA based on MANEA (Hsa)
- CG15537 (uncharacterized protein): implicated via orthology, IEA based on CRHBP (Hsa)
- CG4210 (uncharacterized protein): implicated via orthology, IEA based on SAT1 (Hsa)
- CrebB (Cyclic-AMP response element binding protein B): marker via orthology, IEA based on Creb1 (Rno)
- Cyp6a14 (Cytochrome P450 6a14): implicated via orthology, IEA based on Cyp3a2 (Rno)
- Cyp6a16 (Cytochrome P450 6a16): implicated via orthology, IEA based on Cyp3a2 (Rno)
- Cyp6a17 (Cytochrome P450 6a17): implicated via orthology, IEA based on Cyp3a2 (Rno)
- Cyp6a19 (Cytochrome P450 6a19): implicated via orthology, IEA based on Cyp3a2 (Rno)
- Cyp6a20 (Cytochrome P450 6a20): implicated via orthology, IEA based on Cyp3a2 (Rno)
- Cyp6a21 (Cytochrome P450 6a21): implicated via orthology, IEA based on Cyp3a2 (Rno)
- Cyp6a22 (Cytochrome P450 6a22): implicated via orthology, IEA based on Cyp3a2 (Rno)
- Cyp6a23 (Cytochrome P450 6a23): implicated via orthology, IEA based on Cyp3a2 (Rno)
- Cyp6a8 (Cytochrome P450 6a8): implicated via orthology, IEA based on Cyp3a2 (Rno)
- Cyp6a9 (Cytochrome P450 6a9): implicated via orthology, IEA based on Cyp3a2 (Rno)
- Cyp6d4 (Cytochrome P450 6d4): implicated via orthology, IEA based on Cyp3a2 (Rno)
- Cyp6d5 (Cytochrome P450 6d5): implicated via orthology, IEA based on Cyp3a2 (Rno)
- Cyp6g1 (Cytochrome P450 6g1): implicated via orthology, IEA based on Cyp3a2 (Rno)
- Cyp6w1 (Cytochrome P450 6w1): implicated via orthology, IEA based on Cyp3a2 (Rno)
- Cyp9b1 (Cytochrome P450 9b1): implicated via orthology, IEA based on Cyp3a2 (Rno)
- Cyp9b2 (Cytochrome P450 9b2): implicated via orthology, IEA based on Cyp3a2 (Rno)
- Cyp9c1 (Cytochrome P450 9c1): implicated via orthology, IEA based on Cyp3a2 (Rno)
- Cyp9f2 (Cytochrome P450 9f2): implicated via orthology, IEA based on Cyp3a2 (Rno)
- Cyp9f3 (Cytochrome P450 9f3): implicated via orthology, IEA based on Cyp3a2 (Rno)
- Cyp9h1 (Cytochrome P450 9h1): implicated via orthology, IEA based on Cyp3a2 (Rno)
- Dop2R (Dopamine 2-like receptor): implicated via orthology, IEA based on DRD2 (Hsa)
- Fntb (Farnesyl transferase beta subunit): implicated via orthology, IEA based on FNTB (Hsa)
- Gad1 (Glutamic acid decarboxylase 1): marker via orthology, IEA based on Gad1 (Rno) | implicated via orthology, IEA based on GAD1 (Hsa)
- gig (gigas): implicated via orthology, IEA based on tsc2 (Dre)
- HDAC1 (Histone deacetylase 1): implicated via orthology, IEA based on Hdac2 (Rno)
- homer (homer): implicated via orthology, IEA based on Homer1 (Rno)
- Ih (I[[h]] channel): implicated via orthology, IEA based on Hcn1 (Rno)
- NPFR (Neuropeptide F receptor): implicated via orthology, IEA based on Npy1r (Rno)
- Nrg (Neuroglian): marker via orthology, IEA based on L1cam (Rno)
- Octalpha2R (alpha2-adrenergic-like octopamine receptor): implicated via orthology, IEA based on Adra2a (Rno)
- p120ctn (p120 catenin): implicated via orthology, IEA based on CTNND2 (Hsa)
- pan (pangolin): implicated via orthology, IEA based on lef1 (Dre)
- para (paralytic): implicated via orthology, IEA based on scn1lab (Dre)
- SerT (Serotonin transporter): implicated via orthology, IEA based on SLC6A4 (Hsa), Slc6a4 (Rno)
- Sms (Spermine synthase): implicated via orthology, IEA based on SMS (Hsa)
- Trhn (Tryptophan hydroxylase neuronal): implicated via orthology, IEA based on TPH2 (Hsa); IEA based on Tph2 (Rno)
- Vmat (Vesicular monoamine transporter): implicated via orthology, IEA based on slc18a2 (Dre)

Further genes annotated to more specific terms (20):
CCAP-R, Gbeta13F, Galphas, Tbh, DAT, shps, Ras85D, 5-HT2A, Nrx-IV, CCKLR-17D3, Nmdar2, kto, Ace, Ank, CCKLR-17D1, ERp60, Hsc70-3, wfs1, mt:ND2, AstC-R2

Disease: anxiety disorder
A cognitive disorder that involves an excessive, irrational dread of everyday situations.
Identifier: DOID:2030
Synonyms: anxiety; anxiety disorders; anxiety neuroses; anxiety state; neurotic anxiety state
Parent terms: is a cognitive disorder
Child terms with annotated genes: obsessive-compulsive disorder (4); neurocirculatory asthenia (6); generalized anxiety disorder (4); post-traumatic stress disorder (7); phobic disorder (3); panic disorder (8); acute stress disorder (9)
